# atrium

Organism: Danio rerio
Source: ZFIN single-gene phenotypes, by affected structure or process
Aspect: zebrafish anatomy

Cavitated compound organ that receives inflow of deoxygenated blood and delivers it to a muscular cardiac ventricle. Valves are present to direct flow. There are only two chambers present in the fish heart.

Genes whose perturbation gives this phenotype (199):
- actn3a: (dilated) WT + MO1-actn3a ZDB-PUB-150628-2
- tnni1b: (morphology) AB + MO3-tnni1b ZDB-PUB-130722-20
- snai1b: (position) twu34Tg + MO1-snai1b ZDB-PUB-140513-279
- sema3fb: (decreased distribution) sema3fb<ca305/ca305> ZDB-PUB-220824-7; (cardiac muscle cell spatial pattern) sema3fb<ca305/ca305> ZDB-PUB-220824-7; (decreased area) sema3fb<ca305/ca305> ZDB-PUB-220824-7; 2 more
- mybpc3: (condensed) mybpc3<dsme1/dsme1>; zf3671Tg ZDB-PUB-220827-17; (portion of tissue decreased thickness) WT + MO1-mybpc3 ZDB-PUB-130927-35; (increased size) WT + MO1-mybpc3 ZDB-PUB-130927-35
- septin15: (elongated) WT + MO1-septin15 ZDB-PUB-170328-9
- slc22a2: (inverted) s843Tg + MO1-slc22a2 ZDB-PUB-190511-6
- rnf2: (fusiform) rnf2<ihb808/ihb808> (AB) ZDB-PUB-211116-10; (fusiform) rnf2<ihb806/ihb806> (AB) ZDB-PUB-211116-10
- myh7l: (sarcomere spatial pattern) myh7l<xu093/xu093> ZDB-PUB-211224-12; (increased size) myh7l<xu093/xu093> ZDB-PUB-211224-12
- kif20a: (increased thickness) WT + MO1-kif20a ZDB-PUB-180123-13
- snx13: (dilated) AB + MO2-snx13 ZDB-PUB-141009-1; (dilated) AB + MO1-snx13 ZDB-PUB-141009-1
- yy1a: (aplastic) WT + MO1-yy1a ZDB-PUB-160301-1; (absent) WT + MO1-yy1a ZDB-PUB-160301-1
- smarcc1a: (cardiac muscle cell spatial pattern) smarcc1a<sk29/sk29>; sd12Tg/sd12Tg ZDB-PUB-230422-49; (cell circular) smarcc1a<sk29/sk29>; sd12Tg/sd12Tg ZDB-PUB-230422-49; (cell decreased area) smarcc1a<sk29/sk29>; sd12Tg/sd12Tg ZDB-PUB-230422-49
- cdh5: (elongated) AB + MO5-cdh5 ZDB-PUB-100126-18; (dilated) AB + MO5-cdh5 ZDB-PUB-100126-18
- meis2b: (increased area) meis2b<s988/s988> ZDB-PUB-180516-9; (increased size) meis2b<s988/s988>; s974Tg ZDB-PUB-180516-9; (cardiac conduction decreased process quality) meis2b<s988/s988> ZDB-PUB-180516-9; 1 more
- nkx2.7: (increased distribution) nkx2.7<vu413/vu413>; fb7Tg ZDB-PUB-180124-10; (shape) WT + MO1-nkx2.7 ZDB-PUB-080826-38; (mislocalised) nkx2.7<vu413/vu413>; fb7Tg ZDB-PUB-180124-10; 5 more
- cald1b: (elongated) WT + MO1-cald1b ZDB-PUB-081114-14; (elongated) WT + MO2-cald1b ZDB-PUB-081114-14; (increased size) WT + MO2-cald1b ZDB-PUB-081114-14; 1 more
- ep300b: (increased size) gib1002Tg + MO3-ep300b ZDB-PUB-180208-2
- cftr: (dilated) cftr<scu101/scu101> ZDB-PUB-200624-12
- id4 (inhibitor of DNA binding 4): (mislocalised) id4<bns18/bns18> ZDB-PUB-160220-8
- raf1a: (increased thickness) WT + MO1-raf1a ZDB-PUB-070711-24
- ctsk: (decreased amount) ctsk<ggc1/ggc1> ZDB-PUB-201020-13; (decreased amount) ctsk<ggc2/ggc2> ZDB-PUB-201020-13
- atp5mk: (increased area) nkhspGFF3AEt + MO1-atp5md + MO2-atp5md ZDB-PUB-171214-2
- smarce1: (cardiac muscle cell condensed) smarce1<una1/una1>; twu34Tg ZDB-PUB-181020-23; (cardiac muscle cell disorganized) smarce1<una1/una1>; twu34Tg ZDB-PUB-181020-23; (increased amount) smarce1<una1/una1> ZDB-PUB-181020-23; 1 more
- rbfox1: (dilated) WT + MO3-rbfox1 ZDB-PUB-150628-2
- actn2b: (lacks parts or has fewer parts of type cardiac muscle cell sarcomere) AB + MO2-actn2b ZDB-PUB-120125-17; (lacks parts or has fewer parts of type cardiac muscle cell Z disc) AB + MO2-actn2b ZDB-PUB-120125-17; (increased size) AB + MO2-actn2b ZDB-PUB-120125-17
- nfatc1: (increased size) nfatc1<bns276/bns276> (AB) ZDB-PUB-200221-32
- nrg1 (neuregulin 1): (axonogenesis involved in innervation disrupted) nrg1<nc26/nc26> ZDB-PUB-171222-9
- tbx5a: (increased size) tbx5a<tpl58Gt/+> ZDB-PUB-180624-8; (morphology) WT + MO1-tbx5a ZDB-PUB-171128-11; (size) WT + MO1-tbx5a ZDB-PUB-171128-11; 5 more
- tbx1: (decreased angle to cardiac ventricle) tbx1<tm208/tm208> ZDB-PUB-130410-19; (increased width) tbx1<tm208/tm208> ZDB-PUB-130410-19; (decreased size) AB + MO2-tbx1 ZDB-PUB-100614-24
- pnpo: (position) hn1Tg + MO1-pnpo ZDB-PUB-191017-6
- popdc2: (orientation cardiac ventricle) WT + MO1-popdc2 + MO2-popdc2 ZDB-PUB-120202-12
- wnt11: (decreased angle to cardiac ventricle) wnt11<fh224/fh224> ZDB-PUB-130410-19
- smad4a: (structure) WT + MO6-smad4a ZDB-PUB-160802-5
- cbfb: (dilated) AB/TU + MO2-cbfb ZDB-PUB-100719-23
- add3a: (dilated) f1Tg + MO1-add3a ZDB-PUB-100518-4
- fabp3: (position) WT + MO1-fabp3 ZDB-PUB-130722-4; (decreased thickness) WT + MO1-fabp3 ZDB-PUB-130722-4
- gja1b: (increased amount) gja1b<lh10/lh10> ZDB-PUB-210812-7
- tal1: (lacks all parts of type ventricular endocardium) sd12Tg; y7Tg + MO5-tal1 + MO6-tal1 (AB) ZDB-PUB-131029-15
- fxr1: (tubular) WT + MO1-fxr1 ZDB-PUB-090807-7; (elongated) WT + MO2-fxr1 ZDB-PUB-090807-7; (separated from sinus venosus) WT + MO2-fxr1 ZDB-PUB-090807-7
- ogg1: (shortened) WT + MO1-ogg1 ZDB-PUB-130816-4; (decreased size) twu34Tg + MO1-ogg1 ZDB-PUB-130816-4
- fgf8a: (cardiac muscle cell decreased amount) fgf8a<ti282a/ti282a>; f2Tg ZDB-PUB-080722-27
- iqgap2: (increased size) f1Tg + MO6-iqgap2 ZDB-PUB-221228-3
- myo18b: (dilated) myo18b<to27c/to27c> (AB) ZDB-PUB-161124-8
- lamb1a: (cell increased amount) lamb1a<sh590/sh590>; f2Tg ZDB-PUB-210928-13; (increased amount) lamb1a<sh590/sh590> ZDB-PUB-210928-13; (increased amount) lamb1a<sh590/sh590>; f2Tg; twu34Tg ZDB-PUB-210928-13
- atp2a2b: (inverted) s843Tg + MO1-atp2a2b ZDB-PUB-190511-6
- nphp3: (mislocalised) WT + MO2-nphp3 ZDB-PUB-100518-7; (mislocalised) WT + MO1-nphp3 ZDB-PUB-100518-7
- gata6: (increased area) gata6<wcm7/wcm7> ZDB-PUB-200626-2; (increased size) gata6<wcm7/wcm7>; f2Tg; twu34Tg ZDB-PUB-200626-2
- csnk1a1: (dilated) csnk1a1<hi1002Tg> ZDB-PUB-090807-12
- lmna: (shape) sd2Tg; zf3671Tg + MO6-lmna ZDB-PUB-220330-10
- kcnma1b: (increased diameter) WT + MO2-kcnma1b ZDB-PUB-210226-10
- mef2aa: (dilated) AB + MO1-mef2aa ZDB-PUB-050823-2
- eef1a2: (increased size) WT + MO1-eef1a2 ZDB-PUB-170916-10; (increased size) WT + MO2-eef1a2 ZDB-PUB-170916-10
- nr2f1a: (decreased amount) nr2f1a<el512/el512> ZDB-PUB-171122-3; (absent) nr2f1a<ci1017/ci1017> (AB/TL) ZDB-PUB-230908-61; (cardiac muscle cell decreased amount) nr2f1a<el512/el512>; sd12Tg ZDB-PUB-190206-14; 4 more
- loa: (increased size) loa<tu29d/tu29d> ZDB-PUB-970210-25
- stra6: (dilated) y1Tg + MO2-stra6 ZDB-PUB-080309-28
- bem: (contractility) bem<m281/m281> (AB) ZDB-PUB-970210-24
- haal: (increased size) haal<m235/m235> ZDB-PUB-970210-24
- smyd2a: (malformed) WT + MO1-smyd2a ZDB-PUB-121016-26; (malformed) WT + MO2-smyd2a ZDB-PUB-121016-26
- hhatla: (increased distribution) WT + MO1-hhatla ZDB-PUB-201020-4; (increased amount) WT + MO1-hhatla ZDB-PUB-201020-4
- pak1: (morphology) WT + MO2-pak1 ZDB-PUB-140516-11
- lrrc10: (elongated) AB + MO1-lrrc10 ZDB-PUB-070711-20
- hand2: (shape) AB + MO2-hand2 ZDB-PUB-090720-3; (decreased size) AB + MO2-hand2 ZDB-PUB-090720-3
- pitx2: (increased amount) pitx2<ups6/ups6> ZDB-PUB-191111-6; (decreased amount) pitx2<ups6/ups6> ZDB-PUB-191111-6; (mitochondrion aggregated) pitx2<ups6/ups6> ZDB-PUB-191111-6; 12 more
- scn12aa: (orientation cardiac ventricle) WT + MO1-scn12aa + MO4-tp53 ZDB-PUB-100330-29; (orientation cardiac ventricle) WT + MO1-scn12aa ZDB-PUB-100330-29; (morphology) f1Tg + MO2-scn12aa ZDB-PUB-100330-29; 5 more
- cyp11a1.1: (inverted) s843Tg + MO3-cyp11a1.1 ZDB-PUB-190511-6
- kcnk1b: (dilated) twu34Tg + MO1-kcnk1b ZDB-PUB-160423-2
- slc4a1a: (increased size) slc4a1a<tr265/tr265> ZDB-PUB-090814-13
- ugdh: (shape) ugdh<m310/m310> ZDB-PUB-140321-42
- lmo2: (cardiac muscle contraction decreased frequency) WIK + CRISPR2-lmo2 + CRISPR3-lmo2 + CRISPR4-lmo2 ZDB-PUB-220514-8; (malformed) WIK + CRISPR2-lmo2 + CRISPR3-lmo2 + CRISPR4-lmo2 ZDB-PUB-220514-8; (cardiac muscle contraction decreased frequency) WIK + CRISPR3-lmo2 ZDB-PUB-220514-8; 1 more
- med10: (spatial pattern) med10<m683/m683> ZDB-PUB-160628-12; (increased distribution) med10<m683/m683> ZDB-PUB-160628-12
- tcf7l1b: (has extra parts of type cardiac muscle cell) f2Tg + MO1-tcf7l1b + MO4-tp53 ZDB-PUB-130703-37
- hspb7: (malformed) WIK + CRISPR1-hspb7 + CRISPR2-hspb7 + CRISPR3-hspb7 ZDB-PUB-220514-8
- thrab (thyroid hormone receptor alpha b): (dilated) thrab<nci104/nci104> (NHGRI-1) ZDB-PUB-200810-13
- abcc9: (apoptotic process increased occurrence) abcc9<hu11838/hu11838> ZDB-PUB-191003-4
- zfpm1: (dilated) zfpm1<nju204/nju204> ZDB-PUB-190107-1; (dilated) WT + MO1-zfpm1 ZDB-PUB-051207-11; (increased accumulation blood) WT + MO1-zfpm1 ZDB-PUB-051207-11
- ccm2: (dilated) ccm2<hi296aTg> ZDB-PUB-090807-12; (increased size) ccm2<hi296aTg/hi296aTg> ZDB-PUB-040708-1
- nkx2-5: (dilated) WT + MO1-nkx2.5 ZDB-PUB-080326-9; (increased distribution) nkx2.5<vu179/vu179> ZDB-PUB-180124-10; (mislocalised) nkx2.5<vu179/vu179> ZDB-PUB-180124-10; 9 more
- gjd6: (dilated) gjd6<jk65/jk65> (TL) ZDB-PUB-080326-9; (dilated) WT + MO1-gjd6 ZDB-PUB-080326-9
- hdac1: (increased size) hdac1<hi1618Tg/hi1618Tg> ZDB-PUB-040708-1; (bulbous) hdac1<nl18/nl18>; f2Tg ZDB-PUB-190516-21; (decreased size) hdac1<nl18/nl18>; f2Tg ZDB-PUB-190516-21
- kat2b: (morphology) WT + MO2-kat2b ZDB-PUB-171128-11; (size) WT + MO2-kat2b ZDB-PUB-171128-11; (size) WT + MO3-kat2b ZDB-PUB-171128-11; 3 more
- grem2b: (decreased size) AB/TL + MO3-grem2b ZDB-PUB-121214-8; (deformed) AB/TL + MO3-grem2b ZDB-PUB-121214-8
- ppp2r3a: (decreased size) ppp2r3a<ihb370/ihb370> ZDB-PUB-181128-5; (decreased size) f1Tg + MO1-ppp2r3a ZDB-PUB-181128-5; (decreased size) ppp2r3a<ihb369/ihb369> ZDB-PUB-181128-5
- npas4l: (increased size) npas4l<sk4/sk4> ZDB-PUB-070813-11; (dilated) npas4l<s5/s5> ZDB-PUB-070813-11; (cardiac muscle cell increased amount) npas4l<sk4/sk4> ZDB-PUB-070813-11; 3 more
- ly75: (dilated) WT + MO1-ly75 ZDB-PUB-130131-22
- acvr1l: (deformed) acvr1l<sk42/sk42>; f2Tg ZDB-PUB-090302-8; (cardiac muscle cell decreased amount) acvr1l<sk42/sk42> ZDB-PUB-090302-8; (position) acvr1l<tm110b/tm110b> (TU) ZDB-PUB-070409-7; 1 more
- ep300a: (increased size) gib1002Tg + MO4-ep300a ZDB-PUB-180208-2
- ldb3a: (elongated) WT + MO1-ldb3a ZDB-PUB-060921-23; (decreased thickness) WT + MO1-ldb3a ZDB-PUB-060921-23
- rarab: (has extra parts of type cardiac muscle cell) f2Tg + MO2-rarab + MO4-tp53 ZDB-PUB-130905-8
- nexn: (increased width) WT + MO3-nexn ZDB-PUB-091120-10
- nav3: (elongated) nav3<zf4144/zf4144>; zf4143Tg (TU) ZDB-PUB-220119-2; (elongated) sd7Tg + MO3-nav3 (TU) ZDB-PUB-220119-2
- nrap: (increased size) WT + CRISPR1-nrap + CRISPR2-nrap + CRISPR3-nrap + CRISPR4-nrap ZDB-PUB-220316-6
- ccm2l: (dilated) TU + MO2-ccm2l ZDB-PUB-130129-1; (increased size) la116Tg + MO3-ccm2l ZDB-PUB-151106-1; (dilated) TU + MO1-ccm2l ZDB-PUB-130129-1
- atp1a1a.1: (heart contraction irregular rhythm) atp1a1a.1<tx218/tx218> ZDB-PUB-180512-10
- str: (contractility) str<tu255b/tu255b> ZDB-PUB-970210-25
- bmp4: (position) WT + MO3-bmp4 ZDB-PUB-070409-7
- prrx1a: (decreased size) in2Tg + MO2-prrx1a ZDB-PUB-170908-5; (decreased size) AB + MO2-prrx1a ZDB-PUB-170908-5
- tcf7l1a: (has extra parts of type cardiac muscle cell) f2Tg + MO1-tcf7l1a + MO4-tp53 ZDB-PUB-130703-37
- atf3: (dilated) atf3<zf3482/zf3482>; fb7Tg ZDB-PUB-200606-7; (dilated) atf3<zf3482/zf3482> ZDB-PUB-200606-7; (endocardium increased amount) atf3<zf3482/zf3482>; f2Tg ZDB-PUB-200606-7; 1 more
- ids: (increased size) ia18Tg + MO1-ids ZDB-PUB-170324-4
- acana: (increased size) WT + MO2-acana ZDB-PUB-171008-3; (increased size) WT + CRISPR1-acana ZDB-PUB-171008-3; (increased size) WT + MO1-acana ZDB-PUB-171008-3
- foxc1a: (increased size) foxc1a<nju19/nju19>; s843Tg ZDB-PUB-171123-5; (increased distribution) foxc1a<nju19/nju19> ZDB-PUB-171123-5; (increased amount) foxc1a<nju19/nju19> ZDB-PUB-171123-5; 1 more
- lamp2: (increased area) lamp2<xu082/xu082> (WIK) ZDB-PUB-190624-9; (cardiac conduction system development process quality) lamp2<xu082/xu082> (WIK) ZDB-PUB-190624-9
- prkci: (aplastic) prkci<hi3208Tg/hi3208Tg> ZDB-PUB-040708-1; (dilated) prkci<hi3208Tg> ZDB-PUB-090807-12
- lbx2: (increased size) lbx2<zf3009/zf3009> ZDB-PUB-180421-1; (increased size) lbx2<zf3010/zf3010> ZDB-PUB-180421-1
- ndufa7 (NADH:ubiquinone oxidoreductase subunit A7): (increased amount) WT + MO1-ndufa7 ZDB-PUB-201002-204; (increased amount) twu34Tg + MO1-ndufa7 ZDB-PUB-201002-204
- kcnip1b: (cardiac muscle cell action potential process quality) TL + MO1-kcnip1b ZDB-PUB-160203-7
- pil: (contractility) pil<m340/m340> ZDB-PUB-970210-24; (deformed) pil<m340/m340> ZDB-PUB-970210-24
- ndrg4: (cardiac muscle cell decreased amount) f2Tg + MO2-ndrg4 ZDB-PUB-080415-16; (dilated) WT + MO2-ndrg4 ZDB-PUB-080415-16; (extracellular matrix increased size) WT + MO2-ndrg4 ZDB-PUB-080415-16; 1 more
- polg: (increased size) WT + MO1-polg ZDB-PUB-210121-11; (increased size) ia300Tg + MO1-polg ZDB-PUB-210121-11
- pdgfra (platelet-derived growth factor receptor, alpha polypeptide): (increased size) pdgfra<smh1300Gt/smh1300Gt>; twu34Tg ZDB-PUB-170209-18
- hoxb5b: (cardiac muscle cell increased amount) f2Tg + MO1-hoxb5b ZDB-PUB-081218-24
- kmt2d: (spatial pattern) um14Tg + CRISPR12-kmt2d ZDB-PUB-190904-3
- plxna3: (decreased distribution) WT + MO3-plxna3 ZDB-PUB-220824-7
- tfpi2: (dilated) WT + MO1-tfpi2 ZDB-PUB-141217-21
- smo (smoothened, frizzled class receptor): (cardiac muscle cell decreased amount) smo<b577/b577>; f2Tg ZDB-PUB-081022-5; (cardiac muscle cell decreased amount) smo<b577/b577>; f2Tg/+ ZDB-PUB-081022-5
- web: (increased size) web<tc288b/tc288b> ZDB-PUB-970210-25; (contractility) web<tc288b/tc288b> ZDB-PUB-970210-25
- myo5b: (cardiac chamber ballooning decreased occurrence) myo5b<uq23ks/uq23ks> ZDB-PUB-190227-6; (hypotrophic) myo5b<uq23ks/uq23ks> ZDB-PUB-190227-6
- mcu: (decreased thickness) mcu<la2434/la2434> ZDB-PUB-210112-3; (dilated) mcu<la2434/la2434> ZDB-PUB-210112-3
- kat2a: (morphology) WT + MO1-kat2a ZDB-PUB-171128-11; (size) WT + MO1-kat2a ZDB-PUB-171128-11; (morphology) WT + CRISPR1-kat2a ZDB-PUB-171128-11; 3 more
- cryabb: (decreased functionality) WT + MO1-cryabb ZDB-PUB-150414-8
- erp44: (increased size) twu34Tg + MO1-erp44 ZDB-PUB-141022-5; (morphology) WT + MO1-erp44 ZDB-PUB-141022-5
- dab2: (cardiac muscle cell decreased amount) f2Tg/+ + CRISPR1-dab2 ZDB-PUB-160113-5
- rnf207b (ring finger protein 207b): (cardiac conduction decreased velocity) AB/TU + MO1-rnf207b + MO4-tp53 ZDB-PUB-141005-1; (cardiac conduction decreased velocity) AB/TU + MO2-rnf207b + MO4-tp53 ZDB-PUB-141005-1
- fbn3: (has fewer parts of type atrial endocardium) la116Tg + MO1-fbn2b ZDB-PUB-130308-22
- ttn.2: (contractility) ttn.2<m186/m186> (AB) ZDB-PUB-970210-24; (sarcomere disorganized) ttn.2<sfc9/+> ZDB-PUB-181020-7; (Z disc blurry) ttn.2<sfc9/+> ZDB-PUB-181020-7; 11 more
- thraa: (dilated) thraa<nci102/nci102> (NHGRI-1) ZDB-PUB-200810-13; (displaced) thraa<nci102/nci102> (NHGRI-1) ZDB-PUB-200810-13
- stk36 (serine/threonine kinase 36 (fused homolog, Drosophila)): (inverted) AB + MO1-stk36 + MO4-tp53 ZDB-PUB-090324-16
- atp2a2a (ATPase sarcoplasmic/endoplasmic reticulum Ca2+ transporting 2a): (decreased contractility) WT + MO1-atp2a2a ZDB-PUB-051207-8; (collapsed) WT + MO1-atp2a2a ZDB-PUB-051207-8
- pabpc1a: (dilated) pabpc1a<hi3202bTg> ZDB-PUB-090807-12
- grk3: (dilated) WT + MO1-grk3 ZDB-PUB-140812-18
- reep5: (swollen) WT + MO1-reep5 ZDB-PUB-200222-3
- rad21a: (blood decreased amount) c262Tg; sd2Tg + MO2-rad21a ZDB-PUB-151001-6
- hspg2: (elongated) zn1Tg + MO1-hspg2 ZDB-PUB-080429-1
- ppfia3: (dilated) s843Tg + MO1-ppfia3 ZDB-PUB-161124-16
- myh6: (decreased strength) myh6<m118/m118> ZDB-PUB-970210-25; (increased amount) myh6<s459/s459>; s958Tg ZDB-PUB-190528-20; (decreased strength) myh6<m58/m58> ZDB-PUB-970210-25; 21 more
- tnnc1a (troponin C type 1a (slow)): (increased size) tnnc1a<m656/m656> ZDB-PUB-101011-50; (decreased size) tnnc1a<m656/m656> ZDB-PUB-101011-50
- pku300: (has fewer parts of type atrial endocardium) la116Tg + MO1-pku300 ZDB-PUB-130308-22; (has fewer parts of type atrial endocardium) pku300<te382b/te382b>; la116Tg ZDB-PUB-130308-22
- slc8a1a (solute carrier family 8 member 1a): (morphology) slc8a1a<tc318d/tc318d>; twu34Tg ZDB-PUB-170823-10; (contractility) slc8a1a<m139/m139> (AB) ZDB-PUB-051207-8; (collapsed) slc8a1a<tc318d/tc318d> ZDB-PUB-051207-9
- myot: (decreased functionality) WT + MO1-myot ZDB-PUB-150414-8
- isl1a: (cardiac muscle cell decreased amount) isl1a<sa29/sa29>; f2Tg/+; twu26Tg/+ ZDB-PUB-090429-10
- llgl1: (cardiac muscle cell increased size) llgl1<mw83/mw83>; mw45Tg ZDB-PUB-200828-4
- racgap1: (dilated) twu34Tg + CRISRP1-racgap1 ZDB-PUB-200506-13
- sptb: (dilated) sptb<tb237/tb237> ZDB-PUB-001107-2
- cemip2: (bifurcated) cemip2<sk38/sk38> ZDB-PUB-110914-2
- atg7: (increased distribution) AB + MO1-atg7 ZDB-PUB-140321-6; (mislocalised) AB + MO1-atg7 ZDB-PUB-140321-6
- atg5: (increased distribution) AB + MO4-atg5 ZDB-PUB-140321-6; (mislocalised) AB + MO4-atg5 ZDB-PUB-140321-6
- dhfr: (structure) WT + MO1-dhfr ZDB-PUB-070726-22
- rangrf: (spatial pattern) rangrf<hzu102/hzu102> (AB) ZDB-PUB-201009-12; (spatial pattern) rangrf<hzu101/hzu101> (AB) ZDB-PUB-201009-12
- krit1: (increased size) krit1<m775/m775> ZDB-PUB-970210-25; (dilated) TU + MO1-krit1 ZDB-PUB-130129-1; (increased size) krit1<ty219c/ty219c> ZDB-PUB-970210-25
- ajuba: (cardiac muscle cell increased amount) f2Tg; s883Tg + MO1-ajuba ZDB-PUB-120718-2; (orientation cardiac ventricle) f2Tg; s883Tg + MO1-ajuba ZDB-PUB-120718-2; (cardiac muscle cell increased distribution) s883Tg + MO1-ajuba ZDB-PUB-120718-2
- becn1: (mislocalised) AB + MO2-becn1 ZDB-PUB-140321-6; (increased distribution) AB + MO2-becn1 ZDB-PUB-140321-6
- ezh2: (decreased amount) ezh2<hu5670/hu5670>; twu34Tg ZDB-PUB-160506-10
- abraa: (dilated) WT + MO1-abraa ZDB-PUB-120724-16
- gata5: (malformed) WIK + CRISPR4-gata5 + CRISPR5-gata5 + CRISPR6-gata5 ZDB-PUB-220514-8; (cardiac muscle contraction decreased frequency) WIK + CRISPR4-gata5 + CRISPR5-gata5 + CRISPR6-gata5 ZDB-PUB-220514-8; (malformed) WIK + CRISPR4-gata5 ZDB-PUB-220514-8; 1 more
- apc: (dilated) apc<zf134/zf134> ZDB-PUB-110524-22
- tram1: (inverted) s843Tg + MO1-tram1 ZDB-PUB-190511-6
- hey2 (hes related family bHLH transcription factor with YRPW motif 2): (cell population proliferation increased occurrence) hey2<hsc25/hsc25>; fb7Tg ZDB-PUB-181026-14; (increased size) hey2<hsc25/hsc25>; twu34Tg ZDB-PUB-181026-14; (cell population proliferation increased occurrence) fb7Tg + MO2-hey2 ZDB-PUB-181026-14; 4 more
- vegfaa: (hypotrophic) vegfaa<zf1090/zf1090>; la116Tg; sd7Tg ZDB-PUB-170224-3; (hypotrophic) la116Tg; sd7Tg + MO9-vegfaa ZDB-PUB-170224-3
- fermt2: (dilated) WT + MO1-fermt2 ZDB-PUB-080124-8
- flncb: (elongated) f1Tg + MO2-flncb + MO4-tp53 ZDB-PUB-161224-6; (hypertrophic) WT + MO3-flncb ZDB-PUB-150131-6; (cardiac muscle cell increased size) WT + MO3-flncb ZDB-PUB-150131-6
- myzap: (decreased functionality) WT + MO2-myzap ZDB-PUB-100126-12
- strip1: (increased size) y1Tg + MO1-strip1 ZDB-PUB-140712-8
- kcnk1a: (dilated) twu34Tg + MO1-kcnk1a ZDB-PUB-160423-2
- chd7: (orientation cardiac ventricle) AB + MO1-chd7 ZDB-PUB-120301-9
- itga3b: (membrane decreased distribution) WT + MO3-itga3b ZDB-PUB-220206-3; (membrane decreased distribution) itga3b<sa22024/+> ZDB-PUB-220206-3; (cardiac muscle cell decreased amount) itga3b<sa22024/sa22024> ZDB-PUB-220206-3; 8 more
- mmd: (dilated) y1Tg + MO1-mmd ZDB-PUB-120724-8
- nup37 (nucleoporin 37): (morphology) twu26Tg + MO2-nup37 ZDB-PUB-170615-9; (morphology) twu26Tg + MO1-nup37 ZDB-PUB-170615-9; (decreased size) twu26Tg + MO2-nup37 ZDB-PUB-170615-9; 1 more
- tmem88a: (has fewer parts of type cardiac muscle cell) f2Tg + MO3-tmem88a + MO4-tmem88a ZDB-PUB-130816-37; (decreased length) f2Tg + MO3-tmem88a + MO4-tmem88a ZDB-PUB-130816-37
- supt6h: (aplastic) supt6h<hi1621Tg/hi1621Tg> ZDB-PUB-040708-1; (attached to bulbus arteriosus) supt6h<m313/m313> (AB) ZDB-PUB-970210-24; (position) supt6h<m313/m313> (AB) ZDB-PUB-970210-24; 1 more
- quh: (contractility) quh<tq268/tq268> ZDB-PUB-970210-25
- ryr3: (increased size) WT + CRISPR1-ryr3 + CRISPR2-ryr3 ZDB-PUB-250109-171
- dhrs9 (dehydrogenase/reductase 9): (decreased size) AB + MO1-dhrs9 ZDB-PUB-130309-4
- cmlc1: (contractility) cmlc1<m647/m647> (AB) ZDB-PUB-970210-24
- zbtb16a: (increased size) s843Tg + CRISPR1-zbtb16a + CRISPR2-zbtb16a + CRISPR3-zbtb16a + CRISPR4-zbtb16a ZDB-PUB-180706-3; (increased size) s843Tg + CRISPR5-zbtb16a + CRISPR6-zbtb16a + CRISPR7-zbtb16a + CRISPR8-zbtb16a ZDB-PUB-180706-3; (increased size) s843Tg + CRISPR10-zbtb16a + CRISPR11-zbtb16a + CRISPR12-zbtb16a + CRISPR9-zbtb16a ZDB-PUB-180706-3; 4 more
- pbx4: (increased amount) pbx4<b557/b557> ZDB-PUB-200226-3; (bulbous) pbx4<b557/b557> ZDB-PUB-200226-3; (cardiac muscle cell increased amount) pbx4<b557/b557>; s958Tg; sd12Tg ZDB-PUB-160116-5
- jmjd6: (aplastic) WT + MO2-jmjd6 ZDB-PUB-041008-11
- maml3: (collapsed) maml3<cq131/cq131>; f1Tg ZDB-PUB-221228-3
- cited2: (increased size) AB + MO2-cited2 ZDB-PUB-190807-2; (increased size) AB + MO1-cited2 + MO2-cited2 ZDB-PUB-190807-2; (increased size) AB + MO1-cited2 ZDB-PUB-190807-2
- csmd1a: (increased size) WT + CRISPR5-csmd1a + CRISPR6-csmd1a ZDB-PUB-250109-171
- dre-mir-143-1: (swollen) WT + MO1-dre-mir-143-1 ZDB-PUB-101011-3; (dilated) f1Tg + MO1-dre-mir-143-1 ZDB-PUB-100518-4
- tnnt2a: (increased size) tnnt2a<hu11320/+> (TL) ZDB-PUB-210501-31; (dilated) WT + MO3-tnnt2a ZDB-PUB-110124-3; (increased size) tnnt2a<tc300b/tc300b> ZDB-PUB-970210-25; 10 more
- ankhd1: (dilated) WT + MO1-ankhd1 ZDB-PUB-081218-7
- ppd: (contractility) ppd<m301/m301> (AB) ZDB-PUB-970210-24
- mstnb: (increased size) mstnb<bns5/bns5> ZDB-PUB-171204-46
- map4k4: (increased area) twu34Tg + MO2-map4k4 ZDB-PUB-230502-40
- rdh10a (retinol dehydrogenase 10a): (cardiac muscle cell increased amount) f2Tg + MO1-rdh10a + MO2-rdh10a + MO4-tp53 ZDB-PUB-150924-8
- larp7: (dilated) f1Tg + MO2-larp7 ZDB-PUB-151107-2; (dilated) f1Tg + MO3-larp7 ZDB-PUB-151107-2
- mef2cb: (physical object quality) WT + MO1-mef2cb ZDB-PUB-110511-7
- pkp2: (increased size) AB + MO1-pkp2 ZDB-PUB-121121-24
- scn5lab: (orientation cardiac ventricle) WT + MO1-scn5lab + MO4-tp53 ZDB-PUB-100330-29; (orientation cardiac ventricle) WT + MO1-scn5lab ZDB-PUB-100330-29; (orientation cardiac ventricle) f1Tg + MO1-scn5lab ZDB-PUB-100330-29; 3 more
- cryaba: (decreased functionality) WT + MO1-cryaba ZDB-PUB-150414-8
- cul4a: (shape) TU + MO2-cul4a ZDB-PUB-141003-3; (cell spatial pattern) TU + MO2-cul4a ZDB-PUB-141003-3
- lrp2a: (cardiac muscle cell decreased amount) twu277Tg + MO1-lrp2a ZDB-PUB-201003-9; (cardiac muscle cell decreased amount) sd12Tg/sd12Tg + MO1-lrp2a ZDB-PUB-201003-9
- elavl1b (ELAV like RNA binding protein 1b): (dilated) WT + MO1-elavl1b ZDB-PUB-150628-2
- erbb2: (decreased contractility) erbb2<st61/st61> ZDB-PUB-101101-3
- rbm24a: (dilated) WT + MO4-rbm24a ZDB-PUB-120223-14
- adcy9a (adenylate cyclase 9a): (congested) AB + MO1-adcy9 ZDB-PUB-200424-1
- fhl1a: (increased size) WT + MO1-fhl1a + MO2-fhl1a ZDB-PUB-130312-7; (increased size) hsc4Tg + MO1-fhl1a + MO2-fhl1a ZDB-PUB-130312-7; (has extra parts of type cell) WT + MO1-fhl1a + MO2-fhl1a ZDB-PUB-130312-7; 1 more

Further genes annotated to more specific terms (32):
- lmcd1 (LIM and cysteine rich domains 1)
- cacna1c (calcium voltage-gated channel subunit alpha1 C)
- fn1b (fibronectin 1b)
- birc5b (baculoviral IAP repeat containing 5b)
- nf1b (neurofibromin 1b)
- klf2a (KLF transcription factor 2a)
- bcl9 (BCL9 transcription coactivator)
- unm_m27
- tns1b (tensin 1b)
- adap2 (ArfGAP with dual PH domains 2)
- spaw (southpaw)
- pkd2 (polycystic kidney disease 2)
- npnta (nephronectin a)
- tre
- si:ch73-105b23.6 (si:ch73-105b23.6)
- mbz
- ptpn21 (protein tyrosine phosphatase non-receptor type 21)
- smyd1b (SET and MYND domain containing 1b)
- kgp
- sgcd (sarcoglycan, delta (dystrophin-associated glycoprotein))
- mir126a (microRNA 126a)
- wtip (WT1 interacting protein)
- glis1b (GLIS family zinc finger 1b)
- pdlim7 (PDZ and LIM domain 7)
- nf1a (neurofibromin 1a)
- gata1a (GATA binding protein 1a)
- trpv4 (transient receptor potential cation channel, subfamily V, member 4)
- stx4 (syntaxin 4)
- itga5 (integrin subunit alpha 5)
- birc5a (baculoviral IAP repeat containing 5a)
- pdcd4b (programmed cell death 4b)
- gata2a (GATA binding protein 2a)

Identifier: ZFA:0000471
Parent terms: is a anatomical entity; is a cavitated compound organ; part of heart
Child terms with annotated genes: atrial myocardium (20); atrial endocardium (5); atrioventricular valve (37); sinoatrial node (5)
